GO term: ribonuclease inhibitor activity
Species: Schizosaccharomyces pombe
Database: Gene Ontology annotations
Description: Binds to and stops, prevents or reduces the activity of ribonuclease.
Identifier: GO:0008428
Synonyms: RNA nuclease inhibitor activity
Parent terms: is a nuclease inhibitor activity
Child terms with annotated genes: endoribonuclease inhibitor activity (1)
Aspect: molecular function
Evidence codes: IDA direct assay

Genes annotated directly (1):
- arb1 (argonaute inhibitor protein 1): enables, IDA (has input ago1) PMID:17310250
